OVCAR-5
Homo sapiens, Harmonizome dataset Sanger Dependency Map Cancer Cell Line Proteomics

cell line derived from Ovarian Carcinoma Unknown (Cell Model Passports, SIDM00091)

Link: https://cellmodelpassports.sanger.ac.uk/passports/SIDM00091
Set type: cell line
Association: gene-cell line associations by differential expression of genes across cell lines
Measurement: protein expression by mass spectrometry

Higher abundance (97):
CANT1 TST NDUFC2 SDCBP PURA INTS9 TIMM9 RTN4 NEO1 GPATCH1 TXNIP PCCB TFRC SHROOM3 NHERF2 ITGA6 PEG10 PPP4R2 RAB35 AP4S1 CTU2 GPT2 STAM2 RPS27 ARHGAP12
ACO2 PTPRJ MAP2K7 VPS33B LRRFIP1 ARF6 ISCA2 SNAPC4 C15orf40 C2CD2 MPST FAF2 CDKAL1 RPL36AL SPTBN2 HMGA1 EHD1 FKBP15 MTFP1 CRKL STS XRCC5 FCRLA SACK1D UACA
SETD2 PES1 DCPH1 RAB30 TGM2 TAB1 COL13A1 SLC23A3 ASPH MICAL1 ZNF768 INF2 FAM117B DCP1A GGA1 KNG1 FAM120C SPP1 DNAJB4 RAVER2 FLNB MRPL40 PTK2B PODXL SPATS2L
ITGB6 EXOSC3 BZW1 KIF23 LASP1 MDP1 OSBPL10 PRMT1 GTF2E1 ARFRP1 DDX60 TMX1 SNAP29 IGF2BP2 TRABD SPG21 REEP6 EML4 DIAPH3 CNOT10 METTL5 UPF3B

Lower abundance (97):
- ZC3H18 (zinc finger CCCH-type containing 18)
- INTS6 (integrator complex subunit 6)
- SMARCA2 (SWI/SNF related BAF chromatin remodeling complex subunit ATPase 2)
- ARMCX4 (armadillo repeat containing X-linked 4)
- IRGQ (immunity related GTPase Q)
- TICRR (TOPBP1 interacting checkpoint and replication regulator)
- ENGASE (endo-beta-N-acetylglucosaminidase)
- SDK1 (sidekick cell adhesion molecule 1)
- YTHDC2 (YTH N6-methyladenosine RNA binding protein C2)
- TIMELESS (timeless circadian regulator)
- CDC40 (cell division cycle 40)
- ITIH3 (inter-alpha-trypsin inhibitor heavy chain 3)
- ATP6V1H (ATPase H+ transporting V1 subunit H)
- VCPIP1 (valosin containing protein interacting protein 1)
- MAP3K3 (mitogen-activated protein kinase kinase kinase 3)
- SEC23B (SEC23 homolog B, COPII component)
- NT5C (5', 3'-nucleotidase, cytosolic)
- DCK (deoxycytidine kinase)
- MROH2B (maestro heat like repeat family member 2B)
- CRYZ (crystallin zeta)
- PRKAA2 (protein kinase AMP-activated catalytic subunit alpha 2)
- CDK5R2 (cyclin dependent kinase 5 regulatory subunit 2)
- SCO2 (synthesis of cytochrome C oxidase 2)
- GPATCH8 (G-patch domain containing 8)
- PDCD2 (programmed cell death 2)
- CEBPZOS (CEBPZ opposite strand)
- BROX (BRO1 domain and CAAX motif containing)
- PAK1IP1 (PAK1 interacting protein 1)
- FGD3 (FYVE, RhoGEF and PH domain containing 3)
- DCUN1D5 (defective in cullin neddylation 1 domain containing 5)
- NDUFAF5 (NADH:ubiquinone oxidoreductase complex assembly factor 5)
- RANBP10 (RAN binding protein 10)
- VEZF1 (vascular endothelial zinc finger 1)
- SLN (sarcolipin)
- MASTL (microtubule associated serine/threonine kinase like)
- GLIPR2 (GLI pathogenesis related 2)
- WARS2 (tryptophanyl tRNA synthetase 2, mitochondrial)
- ASF1B (anti-silencing function 1B histone chaperone)
- SIM2 (SIM bHLH transcription factor 2)
- SYNE3 (spectrin repeat containing nuclear envelope family member 3)
- POLR3C (RNA polymerase III subunit C)
- PWP1 (PWP1 homolog, endonuclein)
- WFIKKN2 (WAP, follistatin/kazal, immunoglobulin, kunitz and netrin domain containing 2)
- VPS72 (vacuolar protein sorting 72 homolog)
- TXLNG (taxilin gamma)
- GEMIN2 (gem nuclear organelle associated protein 2)
- HOOK3 (hook microtubule tethering protein 3)
- CYP51A1 (cytochrome P450 family 51 subfamily A member 1)
- USP36 (ubiquitin specific peptidase 36)
- ENPP3 (ectonucleotide pyrophosphatase/phosphodiesterase 3)
- MBD2 (methyl-CpG binding domain protein 2)
- NSMCE2 (NSE2 SUMO ligase component of SMC5/6 complex)
- TRIM33 (tripartite motif containing 33)
- FNDC3A (fibronectin type III domain containing 3A)
- TOR1A (torsin family 1 member A)
- AKAP17A (A-kinase anchoring protein 17A)
- LOC101927523
- IKBKB (inhibitor of nuclear factor kappa B kinase subunit beta)
- STAG1 (STAG1 cohesin complex component)
- DAXX (death domain associated protein)
- ESRP1 (epithelial splicing regulatory protein 1)
- DNM1P26 (dynamin 1 pseudogene 26)
- NOP10 (NOP10 ribonucleoprotein)
- MREG (melanoregulin)
- FKBP11 (FKBP prolyl isomerase 11)
- VAMP7 (vesicle associated membrane protein 7)
- GAPVD1 (GTPase activating protein and VPS9 domains 1)
- DIMT1 (DIM1 rRNA methyltransferase and ribosome maturation factor)
- LOC105376171
- SATB2 (SATB homeobox 2)
- RBM10 (RNA binding motif protein 10)
- CCAR2 (cell cycle and apoptosis regulator 2)
- LRRC8E (leucine rich repeat containing 8 VRAC subunit E)
- AHCYL1 (adenosylhomocysteinase like 1)
- ZC3HAV1L (ZC3HAV1 like)
- LRCH4 (leucine rich repeats and calponin homology domain containing 4)
- VPS36 (vacuolar protein sorting 36 homolog)
- SLC9D1 (solute carrier family 9 member D1)
- HSPB6 (heat shock protein family B (small) member 6)
- FDFT1 (farnesyl-diphosphate farnesyltransferase 1)
- ATP6V1E1 (ATPase H+ transporting V1 subunit E1)
- FAM174A (family with sequence similarity 174 member A)
- CAAP1 (caspase activity and apoptosis inhibitor 1)
- MEPCE (methylphosphate capping enzyme)
- TBC1D10B (TBC1 domain family member 10B)
- VPS28 (VPS28 subunit of ESCRT-I)
- S100A14 (S100 calcium binding protein A14)
- MICALL2 (MICAL like 2)
- GYS1 (glycogen synthase 1)
- EXOSC7 (exosome component 7)
- EPHB4 (EPH receptor B4)
- BDH2 (3-hydroxybutyrate dehydrogenase 2)
- MED6 (mediator complex subunit 6)
- TRIQK (triple QxxK/R motif containing)
- CPE (carboxypeptidase E)
- RAP1A (RAP1A, member of RAS oncogene family)
- MAGED2 (MAGE family member D2)
